# potassium ion antiporter activity (GO:0022821)

Organism: Danio rerio
Source: FishEnrichr library GO Molecular Function 2018
Set type: genes annotated to a Gene Ontology molecular function

Genes (15):
- LOC571043
- nherf1a (NHERF family PDZ scaffold protein 1a)
- si:ch73-335m24
- slc24a1 (solute carrier family 24 member 1)
- slc24a2b (solute carrier family 24 member 2b)
- slc24a3 (solute carrier family 24 member 3)
- slc24a4a (solute carrier family 24 member 4a)
- slc24a4b (solute carrier family 24 member 4b)
- slc24a5 (solute carrier family 24 member 5)
- slc9a2 (solute carrier family 9 member 2)
- slc9a5 (solute carrier family 9 member A5)
- slc9a6a (solute carrier family 9 member A6a)
- slc9a6b (solute carrier family 9 member 6b)
- slc9a7 (solute carrier family 9 member 7)
- slc9a8 (solute carrier family 9 member 8)
